GO term: focal adhesion assembly
Species: Xenopus tropicalis
Database: Gene Ontology annotations
Description: The aggregation and bonding together of a set of components to form a focal adhesion, a complex of intracellular signaling and structural proteins that provides a structural link between the internal actin cytoskeleton and the ECM, and also function as a locus of signal transduction activity.
Identifier: GO:0048041
Parent terms: is a cell-substrate junction assembly; part of cell-matrix adhesion
Aspect: biological process
Evidence codes: IBA biological aspect of ancestor

Genes annotated directly (1):
- coro2b (coronin, actin binding protein, 2B): involved in, IBA
